# Abnormal Midface Morphology MP:0030095

Organism: Mus musculus
Source: Enrichr library MGI Mammalian Phenotype Level 4 2024
Set type: genes associated with a phenotype
Resource: http://www.informatics.jax.org/

Genes (11):
Fgfr2, Frem1, Grhl2, Nosip, Nubp2, Pak1ip1, Ryk, Six1, Tgif1, Vax1, Wdr11
